Gene set: Neurotoxicity Syndromes
Species: Homo sapiens
Database: Harmonizome dataset HuGE Navigator Gene-Phenotype Associations
Set type: phenotype
Association: gene-phenotype associations by automated GWAS curation
Measurement: genetic association by text-mining

Genes (43):
- ABCA1 (ATP binding cassette subfamily A member 1)
- ABCB1 (ATP binding cassette subfamily B member 1)
- ABCC1 (ATP binding cassette subfamily C member 1 (ABCC1 blood group))
- ABCC2 (ATP binding cassette subfamily C member 2)
- ABCG2 (ATP binding cassette subfamily G member 2 (JR blood group))
- AGXT (alanine--glyoxylate aminotransferase)
- AHR (aryl hydrocarbon receptor)
- BRCA1 (BRCA1 DNA repair associated)
- COMT (catechol-O-methyltransferase)
- CYP1A1 (cytochrome P450 family 1 subfamily A member 1)
- CYP2C19 (cytochrome P450 family 2 subfamily C member 19)
- CYP2C8 (cytochrome P450 family 2 subfamily C member 8)
- CYP2C9 (cytochrome P450 family 2 subfamily C member 9)
- CYP2D6 (cytochrome P450 family 2 subfamily D member 6 (gene/pseudogene))
- CYP2E1 (cytochrome P450 family 2 subfamily E member 1)
- CYP3A4 (cytochrome P450 family 3 subfamily A member 4)
- CYP3A5 (cytochrome P450 family 3 subfamily A member 5)
- DPYD (dihydropyrimidine dehydrogenase)
- DRD2 (dopamine receptor D2)
- DRD4 (dopamine receptor D4)
- EPHX1 (epoxide hydrolase 1)
- ERCC1 (ERCC excision repair 1, endonuclease non-catalytic subunit)
- ERCC2 (ERCC excision repair 2, TFIIH core complex helicase subunit)
- FANCD2 (FA complementation group D2)
- GSTM1 (glutathione S-transferase mu 1)
- GSTP1 (glutathione S-transferase pi 1)
- GSTT1 (glutathione S-transferase theta 1)
- ICAM1 (intercellular adhesion molecule 1)
- MBP (myelin basic protein)
- MTHFR (methylenetetrahydrofolate reductase)
- NME1 (NME/NM23 nucleoside diphosphate kinase 1)
- PPARD (peroxisome proliferator activated receptor delta)
- SCN10A (sodium voltage-gated channel alpha subunit 10)
- SCN4A (sodium voltage-gated channel alpha subunit 4)
- SERPINA1 (serpin family A member 1)
- SERPINB2 (serpin family B member 2)
- SLC12A6 (solute carrier family 12 member 6)
- SLC6A4 (solute carrier family 6 member 4)
- SLCO1B1 (solute carrier organic anion transporter family member 1B1)
- SLCO1B3 (solute carrier organic anion transporter family member 1B3)
- TNF (tumor necrosis factor)
- TYMS (thymidylate synthetase)
- XRCC3 (X-ray repair cross complementing 3)
